Gene list: polarized epithelial cell differentiation (GO:0030859)
Species: Danio rerio
Database: FishEnrichr library GO Biological Process GeneRIF Predicted zscore
Set type: genes predicted for the term from their co-expression with genes already linked to it

Genes (66):
agt, ajuba, akt2, anln, apoa4b.1, arf1, barx1, bmb, ccnb1, ccnb2, cd36, cemip2, cisha, creb3l2, ctnna1, ctnnb2, cxadr, cyp3a65, dio1, dlx1a, dlx2a, dlx3b, dlx5a, dnmt1, epcam,
ephb4b, erbb2, fabp1b.1, fabp2, foxa2, fzd2, fzd7a, gamt, gpx4a, hapln1a, igfbp1a, igfbp2a, inppl1a, lmo7b, lnx2b, met, micall2b, mthfd1b, myo1b, ncapd2, pard6gb, pax9, pgrmc1, plk1, plxnb2a.1,
prpf8, rock2a, rtn4a, satb2, sdc2, septin9a, slco1d1, smad5, tjp2b, tm4sf4, tm4sf5, ube2ib, uhrf1, ush1c, wls, yap1
